Relations of Homo sapiens CFAP96 in curated interaction databases, through Pathway Commons

CFAP96 interacts with NPM1 (IntAct/BioGRID) [PMID 30021884]; RARA (BioGRID) [PMID 30021884]; USP9Y (BioGRID) [PMID 33961781].